Organism: Homo sapiens
Source: DoRothEA
Confidence scale: A (highest, curated) to E (lowest, predicted from motifs or co-expression)

Confidence C, negative mode of regulation (20):
KCNB1 ZBTB35 SNX8 SULT2B1 CRTC1 MYEOV FCHO1 RB1CC1 USP31 NCS1 TRPV4 AKAP9 OTUD3 TBXAS1 ADCK1 MUC4 CSMD2 CLEC16A DNAJC6 SGK1

Transcription factor: ZNF24 (zinc finger protein 24)
